ventricular
Homo sapiens, Harmonizome dataset Phosphosite Textmining Biological Term Annotations

Set type: biological term
Association: protein-biological term associations by occurrence of biological term in abstracts of publications describing phosphosite on protein
Measurement: association by text-mining

Genes (83):
MAPK14 RPS6 SLC9A1 PPP3CA GJA1 ATP1A1 PRKCD MAPKAPK3 EIF4E PLN TNNT2 KCND2 SHC1 NFKBIA KCNJ12 EGFR CREB1 MAPK1 CHUK JUN KCNE1 KCND3 CRYAB RPS6KB1 HSPB1
DAB1 MLC1 BAD PRKD1 CACNA1C HK2 EIF4EBP1 AKT1 SLN SDC4 APP IKBKB NOS3 SCN5A KCNE2 AGTR1 MAPKAPK2 GATA4 ERBB4 PTK2 KCNJ2 RPS6KA5 FXYD1 TNNI3 ACACA
MYL2 GRK2 KCNK3 DSP MYBPC3 GSK3B ATP5PD CAMK2D GJC1 CDH1 STAT3 PIK3R1 EEF2 CACNB2 KCNQ1 STAT1 JAK2 RYR2 REM1 SRC FOXO3 INSR PRKAR1A MAPK3 MAPT
PRKAR2A ERBB2 RELA LIPE SMAD3 SLC9A3 TTN TP53
